Phenotype: dorsal multidendritic neuron ddaA
Species: Drosophila melanogaster
Database: FlyBase phenotype annotations (phenotypic class, or the anatomical structure affected)

Genes whose perturbation gives this phenotype (3):
- lent: lent<1> PMID:16415365
- mace: mace<1> PMID:16415365
- unc-104 (uncoordinated-104): unc-104<bris> PMID:16415365
